BIOCARTA_TEL_PATHWAY
Mus musculus, MSigDB 2026.2.Mm, BioCarta pathways

Telomeres, Telomerase, Cellular Aging, and Immortality. Telomeres, which define the ends of chromosomes, consist of short, tandemly repeated DNA sequences loosely conserved in eukaryotes. Telomerase is a ribonucleoprotein complex ( we only show a few of the components in this illustration) which in vitro recognizes a single-stranded G-rich telomere primer and adds multiple telomeric repeats to its 3-prime end by using an RNA template. Telomerase may also have a role in de novo formation of telomeres. Telomerase has been identified in many cultured cell lines and actively dividing cell types. The active reverse transcriptase component has been identified in teh TERT protein. The presence of this factor determines the availability of the telomerase function. The TERT protein has a high turnover rate and its expression is regulated by factors that promote growth (c-MYC, v-k-ras, Bcl-2 and E6) and inhibiting factors (RB and p53) that promote cell death or that block cell division. It appears that the regulation of active telomerase has many levels and can be inhibited by TEP1 not releasing TERT or by TRF1 which binds the end repeats and prevents access to the chromosome ends. Additional modulation is due to phosphorlyation by PKC and AKT or dephophorylation by PP2A. Wilke et al found that a case of human alpha-thalassemia was caused by a truncation of chromosome 16 that had been healed by the addition of telomeric repeats (TTAGGG)n. Human telomeres consist of many kilobases of (TTAGGG)n together with various associated proteins. Small amounts of these terminal sequences are lost from the tips of the chromosomes during each S phase because of incomplete DNA replication, but de novo addition of TTAGGG repeats by the enzyme telomerase compensates for this loss. Many human cells progressively lose terminal bases with each cell division, a loss that correlates with the apparent absence of telomerase in these cells. There has been considerable interest in the possible relationship between human telomeres and cellular senescence and immortalization. This interest includes the question of a role in the malignant process and the question of the use of telomerase inhibitors as anti-tumor drugs.

Members (17):
Akt1 Bcl2 Egfr Hsp90aa1 Igf1r Kras Myc Ppp2ca Prkca Rb1 Tep1 Terf1 Tert Tnks Trp53 Xrcc5 Xrcc6
